cardiolipin dehydrogenase (NAD+) activity
Macaca mulatta, Gene Ontology annotations

Catalysis of the reaction: a cardiolipin + NAD+ = a diphosphatidylglycerone + NADH + H+.

Identifier: GO:0160241
Parent terms: is a oxidoreductase activity, acting on the CH-OH group of donors, NAD or NADP as acceptor
Aspect: molecular function
Evidence codes: IEA electronic annotation

Genes annotated directly (1):
- HSD17B10 (hydroxysteroid 17-beta dehydrogenase 10): enables, IEA
